regulation of necroptotic process
Mus musculus, Gene Ontology annotations

Any process that modulates the rate, frequency or extent of a necroptotic process, a necrotic cell death process that results from the activation of endogenous cellular processes, such as signaling involving death domain receptors or Toll-like receptors.

Identifier: GO:0060544
Parent terms: is a regulation of programmed necrotic cell death
Regulates: regulates necroptotic process
Child terms with annotated genes: positive regulation of necroptotic process (6); negative regulation of necroptotic process (18)
Aspect: biological process
Evidence codes: IBA biological aspect of ancestor; IDA direct assay; IEA electronic annotation; IMP mutant phenotype; ISO sequence orthology

Genes annotated directly (7):
- Spata2 (spermatogenesis associated 2): involved in, IMP PMID:28701375; IBA; IEA; ISO
- Cflar (CASP8 and FADD-like apoptosis regulator): involved in, IEA; ISO
- Cyld (CYLD lysine 63 deubiquitinase): involved in, IDA PMID:28701375; ISO
- Birc2 (baculoviral IAP repeat-containing 2): involved in, IEA; ISO
- Birc3 (baculoviral IAP repeat-containing 3): involved in, ISO
- Fadd (Fas associated via death domain): involved in, ISO; IEA
- Ripk1 (receptor (TNFRSF)-interacting serine-threonine kinase 1): involved in, IEA

Further genes annotated to more specific terms (18):
Rbck1, Peli1, Ybx3, Rnf31, Mutyh, Map3k7, Casp6, Cav1, Parp1, Ripk3, Slc25a4, Casp8, Zbp1, Aifm1, Fzd9, Bok, Adprs, Casp2
